Gene list: Childhood Leukemia
Species: Homo sapiens
Database: Enrichr library DisGeNET
Set type: genes associated with a disease
Resource: https://www.disgenet.org

Genes (167):
ABCB1, ABCC3, ABCG2, ABL1, ACTG1, AKR1C3, ARID5B, ARR3, ATM, BCL2, BCR, BMI1, BRPF1, BTK, CASR, CAV1, CBX8, CCR5, CD19, CD200R1, CD244, CD27, CD28, CD33, CD38,
CD44, CDC42, CDKN1B, CEBPA, CFTR, CIB1, CRLF2, CRP, CRYZ, CSF2, CSF3R, CSRP2, CXADR, CXADRP1, CYP1A1, CYP2B6, CYP2E1, DACT1, DDX4, DOCK2, DOT1L, DUSP1, DUX4, EBI3, EGR3,
ERG, ETV6, FCGRT, FEN1, FGFR1, FHL2, FLT3, FLVCR1, FOS, GATA1, GATA2, GATA3, GEN1, GGH, GLIS2, GNB1, GSTM1, GSTO1, GSTP1, GSTT1, HDAC2, HFE, HLA-C, HLA-DPB1, HMGB1,
HOXA9, HOXA@, HOXB@, IDH1, IDH2, IFNG, IKZF1, IL15, IL18R1, IL2RA, IL3RA, IRF4, ISG20, JAK2, JAM3, KDM1A, KIR3DL2, KMT2A, KRAS, LIN28B, LONP1, MAP2K7, MARK2, MDM2, MEIS1,
MEN1, MERTK, MIR155, MIR532, MLLT1, MME, MMP7, MNX1, MRE11, MSH6, MTHFR, MTR, MTRR, MTTP, MVP, NBN, NCOA2, NCOR1, NQO1, NR1I3, NR3C1, NRAS, NUP98, OPN1SW, P2RY8,
PAEP, PAFAH1B1, PARP1, PBX1, PBX3, PIM1, PON1, PPP1R13L, PPP1R1A, PRC1, PRKAR1A, PSMB5, PTEN, PTPN11, PTX3, QRSL1, RAD50, RARA, RNF6, RUNX1, RUNX1T1, SCN4A, SLC19A1, SMARCA4, SMYD2,
SPG7, SPI1, SPP1, SPTBN1, STAT5A, STAT5B, TCF3, TET2, TGFB1, TPD52, TPMT, TRIM13, UBE2E2, UBE2L6, UNC13D, UOX, ZEB2
